# seminiferous tubule lumen

Organism: Danio rerio
Source: Alliance of Genome Resources curated wild-type expression
Aspect: zebrafish anatomy

Lumen of the seminiferous tubule.  Mature sperm is stored in the tubular lumen.

Genes expressed here (1):
- igf3 (insulin-like growth factor 3): (Adult, immunohistochemistry) PMID:28645700

Identifier: ZFA:0005884
Parent terms: is a anatomical entity; is a anatomical space; part of seminiferous tubule
